Lymphoma, Follicular
Homo sapiens, Enrichr library PhenGenI Association 2021

Set type: genes mapped to variants associated with a trait
Resource: https://www.ncbi.nlm.nih.gov/gap/phegeni

Genes (18):
- FLI1 (Fli-1 proto-oncogene, ETS transcription factor)
- BCL2 (BCL2 apoptosis regulator)
- SLC14A2 (solute carrier family 14 member 2)
- GRAMD1B (GRAM domain containing 1B)
- CD86 (CD86 molecule)
- MTCO3P1 (MT-CO3 pseudogene 1)
- C6orf15 (chromosome 6 open reading frame 15)
- SETP16 (SET pseudogene 16)
- HLA-DRB5 (major histocompatibility complex, class II, DR beta 5)
- HCG22 (HLA complex group 22)
- HLA-DQB1 (major histocompatibility complex, class II, DQ beta 1)
- LPP (LIM domain containing preferred translocation partner in lipoma)
- PHLPP1 (PH domain and leucine rich repeat protein phosphatase 1)
- CXCR5 (C-X-C motif chemokine receptor 5)
- HLA-DRB9 (major histocompatibility complex, class II, DR beta 9 (pseudogene))
- MIR6090 (microRNA 6090)
- PVT1 (Pvt1 oncogene)
- CYBC1 (cytochrome b-245 chaperone 1)
